Compound: coenzyme A
Organism: Homo sapiens
Source: DSigDB
Evidence: text mining of abstracts

Genes named with it (64):
- WDTC1 (WD and tetratricopeptide repeats 1): PMID 19800022, 22993230, 21912874, 20443048, 22555559, 22185573
- GJA1 (gap junction protein alpha 1): PMID 23152917, 24600523, 22912811, 22815849, 23891537, 23891537
- ACOT8 (acyl-CoA thioesterase 8): PMID 20470824, 22465940, 21094633, 21094633, 19889644, 23385637
- DHDDS (dehydrodolichyl diphosphate synthase subunit): PMID 22017921, 22001970, 23951275, 21051570, 24523345, 21866362
- GCG (glucagon): PMID 22014161, 22014161, 21854210, 20920272, 24468680
- IL6 (interleukin 6): PMID 21429604, 22382902, 21457706, 19481279, 22864527, 24274085
- CPT1A (carnitine palmitoyltransferase 1A): PMID 24898781, 21094633, 23620264, 23964316, 23533380, 23533380
- FTH1 (ferritin heavy chain 1): PMID 22591135, 23280554, 24456355, 22050757, 23684442
- GP6 (glycoprotein VI platelet): PMID 23537026, 23537026, 21554810, 23106469, 23106469, 22826105
- F9 (coagulation factor IX): PMID 22825443, 23532100, 23960083, 22028651, 22253592, 20700445
- CFB (complement factor B): PMID 21489863, 24206647, 23704947, 21830247, 20656910, 23088741
- VEGFA (vascular endothelial growth factor A): PMID 24523345, 19621388, 23253439, 22864527, 24274085, 24274085
- PANK1 (pantothenate kinase 1): PMID 23152917, 20559429, 24058333, 22815849, 22515741, 24781151
- APRT (adenine phosphoribosyltransferase): PMID 21625874, 19931596, 20516619, 20841425, 21505686, 21185305
- DDR2 (discoidin domain receptor tyrosine kinase 2): PMID 20047918, 21866362, 24835250, 22155916, 20000716, 20975997
- ALDH1B1 (aldehyde dehydrogenase 1 family member B1): PMID 21515690, 23237860, 19916543, 20975997, 24099461, 23775313
- ACSBG1 (acyl-CoA synthetase bubblegum family member 1): PMID 22366061, 19913517, 21768100, 22022213, 23936004
- NDUFAB1 (NADH:ubiquinone oxidoreductase subunit AB1): PMID 20506386, 23916562, 23163771, 22017312, 21830247, 21092192
- ACOT11 (acyl-CoA thioesterase 11): PMID 22993230, 22993230, 22993230, 20470824, 22427358, 22427358
- KRT7 (keratin 7): PMID 22458901, 20103490, 19626627, 22898056, 22898056, 23158209
- ISYNA1 (inositol-3-phosphate synthase 1): PMID 22366061, 19913517, 20667975, 21768100, 22022213
- DGAT1 (diacylglycerol O-acyltransferase 1): PMID 21034741, 21034741, 21034741, 24562909, 24562909, 20478303
- SLC7A1 (solute carrier family 7 member 1): PMID 23650932, 23650932, 22290965, 22348077, 22666520, 23237781
- CYREN (cell cycle regulator of NHEJ): PMID 21285892, 21061250, 24060690, 22459728, 21257900, 23825392
- MTG1 (mitochondrial ribosome associated GTPase 1): PMID 23261056, 20451532, 20000716, 24669200, 21900230, 22865846
- HADHA (hydroxyacyl-CoA dehydrogenase trifunctional multienzyme complex subunit alpha): PMID 23117082, 21745593, 21745593, 22883555, 20923481, 20923481
- LPL (lipoprotein lipase): PMID 21417623, 22826105, 23460280, 20696151, 23110815, 24075211
- PHETA1 (PH domain containing endocytic trafficking adaptor 1): PMID 24120621, 23331642, 24207097, 22385412, 23864654, 23864654
- LDHA (lactate dehydrogenase A): PMID 22001970, 23951275, 22497727, 24456352, 22323203, 21035307
- CBL (Cbl proto-oncogene): PMID 23990238, 24713062, 24613835, 20852389, 22826105, 23533380
- HPD (4-hydroxyphenylpyruvate dioxygenase): PMID 22533422, 22011617, 23893049, 22443854, 21125394, 23677922
- ACSL1 (acyl-CoA synthetase long chain family member 1): PMID 22357706, 23767941, 22497636, 22366061, 21731680, 21731680
- GINS1 (GINS complex subunit 1): PMID 22807303, 22993090, 23620264, 24379585, 20418430, 23874889
- PPAT (phosphoribosyl pyrophosphate amidotransferase): PMID 21543857, 20851704, 23151631, 21912874, 19763791, 22954585
- NDUFA5 (NADH:ubiquinone oxidoreductase subunit A5): PMID 22057935, 21081168, 23941541, 21923763, 21732914, 22815849
- MCL1 (MCL1 apoptosis regulator, BCL2 family member): PMID 20047909, 24285296, 20493886, 22458903, 21204715
- LEP (leptin): PMID 24781151, 21415262, 24918807, 22958551, 20803499, 20920272
- MPO (myeloperoxidase): PMID 21673922, 20144217, 21620967, 21620967, 21489652, 21396178
- TAS2R62P (taste 2 receptor member 62, pseudogene): PMID 20490902, 22185573, 22954034, 21635694, 23530771, 23500531
- DECR1 (2,4-dienoyl-CoA reductase 1): PMID 23390590, 24723088, 20418539, 21732914, 22465572, 23578856
- TSPAN1 (tetraspanin 1): PMID 20871037, 20871037, 20930369, 22776642, 22776642, 22835378
- FES (FES proto-oncogene, tyrosine kinase): PMID 24379585, 22983595, 24241897, 23000003, 24354545
- AURKB (aurora kinase B): PMID 19626627, 23158209, 21801966, 22355497, 24477540, 22458903
- COASY (Coenzyme A synthase): PMID 22982864, 19763791, 24360804, 24360804, 24817720, 20360469
- INS (insulin): PMID 20336669, 22275878, 22405826, 22274883, 23385637, 21554810
- AKR1B1 (aldo-keto reductase family 1 member B): PMID 21519348, 23578856, 22474341, 19916543, 21832992, 24026931
- VIM (vimentin): PMID 24523345, 19626627, 23158209, 22458903, 21204715
- PVALB (parvalbumin): PMID 22323203, 23058930, 24040745, 22458903, 21204715
- CKAP4 (cytoskeleton associated protein 4): PMID 20660334, 22294716, 20377268, 20216381, 22417861, 20189848
- DHFR (dihydrofolate reductase): PMID 24613835, 24304835, 21854210, 24477540, 23799098
- TP53 (tumor protein p53): PMID 23112084, 23343762, 23343762, 22355497, 20045437
- CDT1 (chromatin licensing and DNA replication factor 1): PMID 23754925, 21310683, 21747587, 21747587, 21747587
- BBS9 (Bardet-Biedl syndrome 9): PMID 23667987, 23331642, 21166460, 21903388, 21745593, 21768100
- ACO1 (aconitase 1): PMID 23704229, 20399859, 22692681, 24650327, 25062082
- VNN2 (vanin 2): PMID 22155241, 24900746, 23405100, 23877685, 24215585, 23978960
- CYP7A1 (cytochrome P450 family 7 subfamily A member 1): PMID 23617777, 20444951, 24876874, 23964316, 19822032
- ATP8A2 (ATPase phospholipid transporting 8A2): PMID 21543857, 19800022, 20851704, 22993230, 22021638, 23151631
- SREBF1 (sterol regulatory element binding transcription factor 1): PMID 22958551, 23964316, 22340657, 23039229, 21854210, 23399444
- GYPE (glycophorin E (MNS blood group)): PMID 20420853, 21388533, 21388533, 23485731, 21990243, 21990243
- PRSS3 (serine protease 3): PMID 24654730, 22071605, 23658754, 20721692, 21162750
- ACLY (ATP citrate lyase): PMID 22102020, 24566752, 22339355, 24998913, 20558738, 23118444
- CASP3 (caspase 3): PMID 21366272, 22382902, 21547417, 23325562, 24205999
- GPX1 (glutathione peroxidase 1): PMID 24441160, 23750308, 23684442, 22562548, 25062082
- TSACC (TSSK6 activating cochaperone): PMID 22633408, 21551303, 19854913, 24021277, 20351285, 24814884
